Organism: Homo sapiens
Source: miEAA, NPInter mature

microRNAs (45):
- hsa-miR-497-3p
- hsa-miR-488-3p
- hsa-miR-550a-5p
- hsa-miR-150-3p
- hsa-miR-744-3p
- hsa-miR-520d-3p
- hsa-miR-548l
- hsa-miR-1236-3p
- hsa-miR-424-3p
- hsa-miR-141-3p
- hsa-miR-520a-3p
- hsa-miR-4327
- hsa-miR-493-3p
- hsa-miR-22-3p
- hsa-miR-214-3p
- hsa-miR-548p
- hsa-miR-4279
- hsa-miR-762
- hsa-miR-298
- hsa-miR-33b-3p
- hsa-miR-545-3p
- hsa-miR-654-3p
- hsa-miR-195-3p
- hsa-miR-490-3p
- hsa-miR-3065-3p
- hsa-miR-3180-3p
- hsa-miR-1261
- hsa-miR-525-3p
- hsa-miR-524-3p
- hsa-miR-92a-2-5p
- hsa-miR-15b-3p
- hsa-miR-4254
- hsa-miR-15a-3p
- hsa-miR-518e-3p
- hsa-miR-16-1-3p
- hsa-miR-589-3p
- hsa-miR-143-3p
- hsa-miR-1266-5p
- hsa-miR-761
- hsa-miR-653-5p
- hsa-miR-3116
- hsa-miR-4291
- hsa-miR-340-3p
- hsa-miR-3187-3p
- hsa-miR-33a-3p

microRNA set: RNASE4
